Organism: Homo sapiens
Source: ChEA3 tissue library, upper GI
Content: genes co-expressed with the factor in samples of this tissue

Co-expressed genes (300):
TEKT4, AC010091.1, ACSM1, ADGRG4, AP000705.8, ZNF815P, LSM3P4, ADAM3B, RP13-177J6.3, KRT8P37, ANP32CP, FNIP2, DDX3P1, RPS20P1, GABRR1, CIMIP6, PDZK1, RP3-348I23.3, GRM4, MCIDAS, HBS1L, IL19, NEK10, RP11-82O19.2, KRT8P45,
C11orf16, PROP1, ZMYND10, RP11-206L10.8, PPP1R14B, IDSP1, CTB-31N19.4, SOX5, RP11-1070B7.3, CFAP47, HSP90AB4P, NKAIN3, SLC16A6P1, ANKRD20A8P, TCAF2P1, LRRC71, RP11-392E22.9, ANO3, ABCA9, KRABD2, TTC6, AC026348.1, ZYG11A, PRR7, CD7,
OLIG1, PPIAP14, RP11-345P4.6, ZNF718, TRIM56, RNASE4, OGFOD2, DOHH, CT45A2, EFL1P1, TGFBR3L, ANKRD18A, MTND1P22, BTNL2, OR7E13P, COG8, EFHC1, RPL39P38, AC006195.2, ZBBX, RP11-526K21.2, RP11-173A6.2, FRG1EP, GEMIN8, AL078584.1,
C4BPA, LRRFIP1, RP11-324H7.1, NPM1P52, ZFP14, ADAM20, PGM5P4, AADAC, VN1R82P, UTP3, MAPK15, RSPH10B, TIGD1, RP11-481N16.1, ITGA11, BBOF1, HSPE1P25, RPS7P7, RPL6P30, CDHR4, PTRH1, LARP1BP3, EMP2, P2RY4, LBX2,
RPSAP9, RP11-175P19.2, HNRNPA3P4, RP11-279E1.1, WI2-2373I1.1, MOK, MTATP6P3, CCDC33, TMEM174, HSD17B6, RPL31P54, CCR12P, DNAAF3, BEST4, CTXN3, CIB4, ECT2L, TMEM190, OR7E14P, VXN, RP11-21M7.2, TANGO6, LDLRAD1, AOX3P, MORN5,
CTC-303L1.1, PPP1R27, DNAI1, SLC4A3, RPL19P18, NME5, PDCL3P4, ZNF859P, CFAP44, LRRIQ1, AIRE, CFAP91, ASXL2, DISP1, CTD-2311A18.1, SLC6A20, WEE2, RP11-215P8.1, KATNBL1P6, ADGB, KRT86, APBB1IP, SH3BP1, DNAH7, ANO5,
DNAAF1, SETD4, HYDIN, SVIL2P, KRT23, CCDC17, SMG1P7, UGT2B10, DUX4L50, CD164L2, PRDM12, TOGARAM2, ZNF607, JADE1, RP11-340E6.1, UBXN10, TTC23L, ZNF670-ZNF695, ADGRG3, STEAP4, LOXL4, STYXL2, DNAAF19, KIF27, PAX8,
SGCG, ATP2A1, CLN8, ANKRD66, DTHD1, AC069513.1, FANK1, RP1, DNAH10, NMNAT1, PDF, TMEM231, ADAT1, RP11-175B9.2, CFAP298, RPS20P14, ANG, ZBTB42, OGFRL1, RP11-274B21.3, RAB40A, RPL12P44, TMEM102, LILRB1, ARMC3,
PABPC1P1, CIMAP1B, WI2-1896O14.1, DNAH9, RPS17P5, PRSS30P, FXYD3, ANKMY1, IFT172, LYG1, CES1, RP11-561B11.1, SPAG6, RASL10A, CCDC192, PLA2R1, MAP3K19, PIERCE2, SPDYE5, ZNF705A, CH17-385C13.2, APOL6, ALG1L1P, KCNE1, MAPKBP1,
CFAP73, PAX9, IPCEF1, IDS, MPV17L, ANO7L1, CECR7, RAB40C, CFAP100, RERGL, DNM1P51, ABHD11, DYNC2H1, HAPSTR1, LRRC74B, FIGNL1, RP11-134E15.1, RP11-305M3.2, MROH8, GRPR, LRRC26, DCP1A, PARGP1, MRI1, ZNF267,
CFAP126, GOLM2, ACVR1B, NPNT, NEK5, RP11-333A23.1, CTXN2, NDE1P2, XYLB, GPR55, SRD5A3, UGT2B4, CCDC196, SERHL2, LRRC37A6P, HYCC2, RP4-614O4.11, SENP8, MAT1A, H1-12P, DNAH6, POU4F1, SAPCD1, RP11-23J18.1, ST6GALNAC6,
C11orf65, CAPS, AC145212.1, LINC00431, TMEM247, CIMIP1, LRRC10B, ZNF727, RP11-407P15.1, AC243587.1, HMGN2P5, RP11-569D9.5, FOXN3, RP11-368M16.7, LLNLR-285B5.1, CTD-2134P3.2, AGR3, TLR5, OR4N2, PA2G4P4, TRAF3IP3, STOML3, ANKUB1, DIO1, FAM90A1

Transcription factor: ZNF699 (zinc finger protein 699)
